Organism: Mus musculus
Source: miEAA, miRPathDB GO Biological process mature

microRNAs (8):
- mmu-miR-186-5p
- mmu-miR-3073a-3p
- mmu-miR-3074-1-3p
- mmu-miR-466b-5p
- mmu-miR-466c-5p
- mmu-miR-466o-5p
- mmu-miR-511-3p
- mmu-miR-875-5p

microRNA set: phospholipase C-activating G protein-coupled receptor signaling pathway
